# miRNA binding

Organism: Homo sapiens
Source: Gene Ontology annotations
Aspect: molecular function
Evidence codes: IBA biological aspect of ancestor; IDA direct assay; IEA electronic annotation; IMP mutant phenotype; IPI physical interaction; ISS sequence or structural similarity; TAS traceable author statement

Binding to a microRNA, a 21-23 nucleotide RNA that is processed from a stem-loop RNA precursor (pre-miRNA) that is encoded within plant and animal genomes.

Genes annotated directly (41):
- TARBP2 (TARBP2 subunit of RISC loading complex): enables, IEA
- AGO2 (argonaute RISC catalytic component 2): enables, IDA (occurs in cytoplasm) PMID:15260970; TAS PMID:19820710; IDA PMID:19966796; IPI with RNAcentral:URS00005416E3_9606 PMID:31012336; 3 more
- AGO1 (argonaute RISC component 1): enables, IDA (occurs in cytoplasm) PMID:15260970; IBA; IEA
- ZC3H7A (zinc finger CCCH-type containing 7A): enables, IDA PMID:28431233; IEA; IBA
- HOTTIP (HOXA distal transcript antisense RNA): enables, IPI with RNAcentral:URS000075EBEF_9606 (part of positive regulation of miRNA catabolic process; occurs in macrophage; part of lncRNA-mediated post-transcriptional gene silencing) PMID:31002141
- RBM4 (RNA binding motif protein 4): enables, IDA PMID:19801630
- RC3H1 (ring finger and CCCH-type domains 1): enables, ISS; IEA
- MIAT (myocardial infarction associated transcript): enables, IDA (has input RNAcentral:URS0000355E82_9606; occurs in macrophage) PMID:34454184
- YBX1 (Y-box binding protein 1): enables, IDA PMID:27559612
- TUT7 (terminal uridylyl transferase 7): enables, IDA PMID:28671666
- POU5F1 (POU class 5 homeobox 1): enables, IDA PMID:18710938; IDA PMID:19409607
- QKI (QKI, KH domain containing RNA binding): enables, IDA PMID:31792053
- HNRNPA2B1 (heterogeneous nuclear ribonucleoprotein A2/B1): enables, IDA PMID:24356509
- ZC3H12A (zinc finger CCCH-type containing 12A): enables, IDA PMID:22055188
- DDX21 (DExD-box helicase 21): enables, IDA PMID:28431233
- KCNQ1OT1 (KCNQ1 opposite strand/antisense transcript 1): enables, IDA (has input RNAcentral:URS000075DD0E_9606; part of positive regulation of miRNA catabolic process) PMID:30241939; IMP (occurs in mesenchymal stem cell of the bone marrow; has input RNAcentral:URS00002C11C3_9606; part of lncRNA-mediated post-transcriptional gene silencing) PMID:30703347
- ZC3H7B (zinc finger CCCH-type containing 7B): enables, IDA PMID:28431233; IEA; IBA
- ELAVL1 (ELAV like RNA binding protein 1): enables, IDA PMID:26595526
- PUM2 (pumilio RNA binding family member 2): enables, IDA PMID:28431233; IEA
- ZNF697 (zinc finger protein 697): enables, ISS
- TRIM71 (tripartite motif containing 71): enables, IDA PMID:28431233; ISS; IBA; IEA
- SOCS3 (suppressor of cytokine signaling 3): enables, IEA
- PUM1 (pumilio RNA binding family member 1): enables, IDA PMID:28431233; IEA
- GAS5 (growth arrest specific 5): enables, IDA (occurs in macrophage; has input RNAcentral:URS00000DF6D0_9606; part of lncRNA-mediated post-transcriptional gene silencing) PMID:31545249
- SOX2 (SRY-box transcription factor 2): enables, IDA PMID:18710938
- ZC3H10 (zinc finger CCCH-type containing 10): enables, IDA PMID:28431233
- PNPT1 (polyribonucleotide nucleotidyltransferase 1): enables, IDA PMID:20547861
- AGO4 (argonaute RISC component 4): enables, IDA (occurs in cytoplasm) PMID:15260970; IBA; IEA
- SPOUT1 (SPOUT domain containing methyltransferase 1): enables, IDA PMID:28431233; IBA
- SOX4 (SRY-box transcription factor 4): enables, IEA
- PRAL (p53 regulation associated lncRNA): enables, IMP (has input RNAcentral:URS000075D16F_9606; part of lncRNA-mediated post-transcriptional gene silencing) PMID:29944867
- NEAT1 (nuclear paraspeckle assembly transcript 1): enables, IDA (has input RNAcentral:URS000018C928_9606; occurs in synovial cell) PMID:28379604
- HNRNPA1 (heterogeneous nuclear ribonucleoprotein A1): enables, IDA PMID:28431233
- PVT1 (Pvt1 oncogene): enables, IDA (part of negative regulation of miRNA-mediated gene silencing; has input RNAcentral:URS00006A0932_9606) PMID:28258379
- ZNF346 (zinc finger protein 346): enables, IDA PMID:28431233
- AGO3 (argonaute RISC catalytic component 3): enables, IDA (occurs in cytoplasm) PMID:15260970; IBA; IEA
- FMR1 (fragile X messenger ribonucleoprotein 1): enables, IDA PMID:17057366; IEA
- RBM10 (RNA binding motif protein 10): enables, IDA PMID:28431233
- MATR3 (matrin 3): enables, IDA PMID:28431233
- TUT4 (terminal uridylyl transferase 4): enables, ISS
- LIN28A (lin-28 RNA binding posttranscriptional regulator A): enables, ISS; IEA

Shown not to apply (1):
- DND1 (DND microRNA-mediated repression inhibitor 1): enables, IDA PMID:18155131

Complexes and other annotated entities (3):
- Microprocessor complex: enables, IDA PMID:15574589
- RISC-loading complex, PRKRA variant: enables, IPI PMID:23661684
- RISC-loading complex, TARBP2 variant: enables, IPI PMID:23661684

Further genes annotated to more specific terms (11):
- DNM3OS (DNM3 opposite strand/antisense RNA)
- Homo sapiens (human) novel transcript, antisense to SUPT6H
- HOTAIR (HOX transcript antisense RNA)
- LINC-ROR (long independently transcribed non-coding RNA, regulator of reprogramming)
- LINC00115 (long independently transcribed non-coding RNA 115)
- MALAT1 (metastasis associated lung adenocarcinoma transcript 1)
- OIP5-AS1 (OIP5 antisense RNA 1)
- PACERR (PTGS2 antisense NFKB1 complex-mediated expression regulator RNA)
- SMAD5-AS1 (SMAD5 antisense RNA 1)
- TUSC8 (tumor suppressor candidate 8)
- XIST (X inactive specific transcript)

Identifier: GO:0035198
Synonyms: microRNA binding
Parent terms: is a regulatory RNA binding
Child terms with annotated genes: miRNA inhibitor activity via base-pairing (18)
